regulation of transcription elongation by RNA polymerase II
Mus musculus, Gene Ontology annotations

Any process that modulates the frequency, rate or extent of transcription elongation, the extension of an RNA molecule after transcription initiation and promoter clearance by the addition of ribonucleotides, catalyzed by RNA polymerase II.

Identifier: GO:0034243
Synonyms: regulation of RNA elongation from RNA polymerase II promoter; regulation of transcription elongation from RNA polymerase II promoter
Parent terms: is a regulation of DNA-templated transcription elongation
Regulates: regulates transcription elongation by RNA polymerase II
Child terms with annotated genes: positive regulation of transcription elongation by RNA polymerase II (58); negative regulation of transcription elongation by RNA polymerase II (21)
Aspect: biological process
Evidence codes: IDA direct assay; IEA electronic annotation; IMP mutant phenotype; ISO sequence orthology

Genes annotated directly (4):
- Tox4 (TOX high mobility group box family member 4): involved in, IDA PMID:35365735
- Wdr43 (WD repeat domain 43): involved in, IMP PMID:31128943
- Zmynd11 (zinc finger, MYND domain containing 11): involved in, IMP PMID:24590075; IEA
- Ercc6 (excision repair cross-complementing rodent repair deficiency, complementation group 6): involved in, ISO; IEA

Genes annotated directly: involved in, IEA; ISO (15):
Ints3, Ppp2ca, Ints9, Ints12, Eaf1, Eaf2, Ints11, Ints5, Ints4, Ints10, Ints15, Ints14, Ints8, Ints6, Ints13

Genes annotated directly: involved in, ISO (4):
Ints1, Ints2, Ints7, Ppp2r1a

Further genes annotated to more specific terms (74):
- Med26 (mediator complex subunit 26)
- Vhl (von Hippel-Lindau tumor suppressor)
- Ppp1ca (protein phosphatase 1 catalytic subunit alpha)
- Med21 (mediator complex subunit 21)
- Med20 (mediator complex subunit 20)
- Cdkl5 (cyclin dependent kinase like 5)
- Ncbp1 (nuclear cap binding protein subunit 1)
- Parp1 (poly (ADP-ribose) polymerase family, member 1)
- Btbd18 (BTB domain containing 18)
- Ctnnb1 (catenin beta 1)
- Ldb1 (LIM domain binding 1)
- Brd4 (bromodomain containing 4)
- Nelfe (negative elongation factor complex member E, Rdbp)
- Cdk12 (cyclin dependent kinase 12)
- Med8 (mediator complex subunit 8)
- Cdk9 (cyclin dependent kinase 9)
- Ncbp2 (nuclear cap binding protein subunit 2)
- Rnf8 (ring finger protein 8)
- Ell (elongation factor RNA polymerase II)
- Rnf168 (ring finger protein 168)
- Nelfa (negative elongation factor complex member A, Whsc2)
- Ccnt1 (cyclin T1)
- Dab2 (disabled 2, mitogen-responsive phosphoprotein)
- Cbx7 (chromobox 7)
- Ccnk (cyclin K)
- Med6 (mediator complex subunit 6)
- Med1 (mediator complex subunit 1)
- Cdk13 (cyclin dependent kinase 13)
- Med31 (mediator complex subunit 31)
- Med18 (mediator complex subunit 18)
- Cdk7 (cyclin dependent kinase 7)
- Med11 (mediator complex subunit 11)
- Med19 (mediator complex subunit 19)
- Med24 (mediator complex subunit 24)
- Sirt6 (sirtuin 6)
- Recql5 (RecQ protein-like 5)
- Cdc73 (cell division cycle 73, Paf1/RNA polymerase II complex component)
- Hnrnpu (heterogeneous nuclear ribonucleoprotein U)
- Med9 (mediator complex subunit 9)
- Med28 (mediator complex subunit 28)
- Med27 (mediator complex subunit 27)
- Med4 (mediator complex subunit 4)
- Ppp1r10 (protein phosphatase 1, regulatory subunit 10)
- Hexim1 (hexamethylene bis-acetamide inducible 1)
- Ell2 (elongation factor for RNA polymerase II 2)
- Gtf2f1 (general transcription factor IIF, polypeptide 1)
- Aff1 (AF4/FMR2 family, member 1)
- Med25 (mediator complex subunit 25)
- Med15 (mediator complex subunit 15)
- Nelfcd (negative elongation factor complex member C/D, Th1l)
- Pwwp2a (PWWP domain containing 2A)
- Eapp (E2F-associated phosphoprotein)
- Med30 (mediator complex subunit 30)
- Supt4a (SPT4A, DSIF elongation factor subunit)
- Med14 (mediator complex subunit 14)
- Pwwp2b (PWWP domain containing 2B)
- Wdr82 (WD repeat domain containing 82)
- Supt5 (suppressor of Ty 5, DSIF elongation factor subunit)
- Med17 (mediator complex subunit 17)
- Med10 (mediator complex subunit 10)
- Map2k1 (mitogen-activated protein kinase kinase 1)
- Med23 (mediator complex subunit 23)
- Shh (sonic hedgehog signaling molecule)
- Med7 (mediator complex subunit 7)
- Ell3 (elongation factor RNA polymerase II-like 3)
- Zmynd8 (zinc finger, MYND-type containing 8)
- Med16 (mediator complex subunit 16)
- Ccnt2 (cyclin T2)
- Axin1 (axin 1)
- Ezh2 (enhancer of zeste 2 polycomb repressive complex 2 subunit)
- Med29 (mediator complex subunit 29)
- Ikzf1 (IKAROS family zinc finger 1)
- Nelfb (negative elongation factor complex member B)
- Med22 (mediator complex subunit 22)
